# protein demethylation (GO:0006482)

Organism: Homo sapiens
Source: miEAA, GO Annotations indirect mature

microRNAs (201):
hsa-miR-330-5p, hsa-miR-766-5p, hsa-let-7i-3p, hsa-miR-10a-5p, hsa-miR-3122, hsa-miR-3150b-3p, hsa-miR-625-5p, hsa-miR-769-5p, hsa-miR-20a-5p, hsa-miR-300, hsa-miR-326, hsa-miR-6887-5p, hsa-miR-6774-3p, hsa-miR-423-3p, hsa-miR-887-5p, hsa-miR-1273h-5p, hsa-miR-8085, hsa-miR-7113-3p, hsa-miR-6513-5p, hsa-miR-939-3p, hsa-miR-5571-5p, hsa-miR-765, hsa-miR-3679-3p, hsa-miR-3127-3p, hsa-miR-1539,
hsa-miR-199a-3p, hsa-miR-124-3p, hsa-miR-193b-3p, hsa-miR-30b-3p, hsa-miR-6086, hsa-miR-4695-3p, hsa-miR-6825-5p, hsa-miR-381-3p, hsa-let-7f-1-3p, hsa-miR-5011-5p, hsa-miR-4683, hsa-miR-3913-5p, hsa-miR-29b-3p, hsa-miR-6756-3p, hsa-miR-939-5p, hsa-miR-6890-3p, hsa-miR-190a-3p, hsa-miR-1323, hsa-miR-4290, hsa-miR-539-5p, hsa-miR-1294, hsa-miR-132-3p, hsa-miR-4784, hsa-miR-4713-5p, hsa-miR-10b-5p,
hsa-miR-6132, hsa-miR-335-3p, hsa-miR-6842-5p, hsa-miR-574-5p, hsa-miR-3134, hsa-miR-6875-3p, hsa-miR-362-3p, hsa-let-7a-3p, hsa-miR-8485, hsa-miR-4477b, hsa-miR-3941, hsa-miR-212-3p, hsa-miR-6826-3p, hsa-miR-5696, hsa-miR-1909-3p, hsa-miR-5197-5p, hsa-miR-4680-5p, hsa-miR-1304-3p, hsa-miR-30c-1-3p, hsa-miR-629-3p, hsa-miR-16-5p, hsa-miR-335-5p, hsa-miR-548o-3p, hsa-miR-4789-5p, hsa-miR-4666a-3p,
hsa-miR-106b-3p, hsa-miR-23b-3p, hsa-miR-1306-5p, hsa-miR-655-5p, hsa-miR-6878-5p, hsa-miR-1284, hsa-miR-3689a-3p, hsa-miR-744-5p, hsa-miR-153-5p, hsa-miR-5787, hsa-miR-155-5p, hsa-miR-6780a-5p, hsa-miR-26b-5p, hsa-miR-6867-3p, hsa-miR-3129-5p, hsa-miR-3662, hsa-miR-1229-3p, hsa-miR-676-5p, hsa-miR-216a-5p, hsa-let-7b-3p, hsa-miR-6845-3p, hsa-miR-4464, hsa-miR-3175, hsa-miR-6798-5p, hsa-miR-4693-3p,
hsa-miR-324-3p, hsa-miR-6842-3p, hsa-miR-607, hsa-miR-137-3p, hsa-miR-4534, hsa-miR-4306, hsa-miR-30c-2-3p, hsa-miR-708-5p, hsa-miR-92b-3p, hsa-miR-1305, hsa-miR-376a-5p, hsa-miR-4748, hsa-miR-3939, hsa-miR-222-5p, hsa-miR-3154, hsa-miR-603, hsa-miR-4505, hsa-miR-6852-5p, hsa-miR-4430, hsa-miR-652-3p, hsa-miR-6509-5p, hsa-miR-3179, hsa-miR-4651, hsa-miR-6722-5p, hsa-miR-5192,
hsa-miR-3654, hsa-miR-7154-3p, hsa-miR-3153, hsa-miR-185-5p, hsa-miR-2681-5p, hsa-miR-6733-5p, hsa-miR-5187-5p, hsa-miR-615-3p, hsa-miR-1277-5p, hsa-miR-331-5p, hsa-miR-5007-3p, hsa-miR-3692-3p, hsa-miR-6722-3p, hsa-miR-3689b-3p, hsa-miR-2355-5p, hsa-miR-7155-5p, hsa-miR-4729, hsa-miR-3124-3p, hsa-miR-6740-5p, hsa-miR-6883-3p, hsa-miR-649, hsa-miR-637, hsa-miR-3150a-3p, hsa-miR-6739-5p, hsa-miR-6736-3p,
hsa-miR-92a-3p, hsa-miR-514a-5p, hsa-miR-4700-5p, hsa-miR-448, hsa-miR-125b-5p, hsa-miR-98-3p, hsa-miR-4772-3p, hsa-miR-3671, hsa-miR-4644, hsa-miR-6795-5p, hsa-miR-377-5p, hsa-miR-6752-5p, hsa-miR-500a-5p, hsa-miR-3652, hsa-miR-3689c, hsa-miR-6742-3p, hsa-miR-1343-3p, hsa-miR-6732-5p, hsa-miR-6731-5p, hsa-miR-936, hsa-miR-6894-5p, hsa-miR-6787-3p, hsa-miR-6788-5p, hsa-miR-450a-1-3p, hsa-miR-8089,
hsa-miR-1-3p, hsa-miR-6783-3p, hsa-miR-4802-5p, hsa-miR-1343-5p, hsa-miR-4687-5p, hsa-miR-199b-3p, hsa-miR-3605-3p, hsa-miR-1266-3p, hsa-miR-296-3p, hsa-miR-8082, hsa-miR-146a-5p, hsa-miR-6793-3p, hsa-miR-608, hsa-miR-7110-5p, hsa-miR-205-5p, hsa-miR-1226-3p, hsa-miR-6746-5p, hsa-miR-6836-5p, hsa-miR-329-3p, hsa-miR-6763-5p, hsa-miR-4762-5p, hsa-miR-6732-3p, hsa-miR-6779-5p, hsa-miR-656-3p, hsa-miR-1272,
hsa-miR-4667-5p
